# P6.ppa(WBbt:0006991)

Organism: Caenorhabditis elegans
Source: WormEnrichr library Anatomic Associations WormBase 2018
Set type: genes associated with an anatomical structure

Genes (31):
alx-1, apx-1, cdf-1, cki-2, cwn-2, daf-12, ddb-1, dre-1, dsl-1, ect-2, egl-17, egl-18, egl-20, eor-1, eor-2, eps-8, hst-2, lag-2, let-765, lin-17, lin-25, lin-36, mir-84, mom-2, plx-1,
sel-2, smp-1, sur-2, syg-2, vang-1, ZK795.3
